# TG(14:0/18:4(6Z,9Z,12Z,15Z)/20:2n6)

Organism: Homo sapiens
Source: Harmonizome dataset HMDB Metabolites of Enzymes
Set type: metabolite
Association: protein-metabolite associations by manual literature curation
Measurement: association by literature curation

Genes (34):
APOA1 APOA4 APOA5 APOB APOC3 APOE CD36 CEL CES1 CETP CPT1A CPT1B CPT2 DGAT1 DGAT2 LIPA LIPC LIPE LIPF LIPG LPL MGLL MOGAT1 MOGAT2 MOGAT3
MTTP P4HB PLB1 PNLIP PNLIPRP1 PNLIPRP2 PNPLA3 PNPLA4 SLC27A1

Link: http://www.hmdb.ca/metabolites/HMDB42798
